Gene class: Elevated expression in Other brain neurons (cell type) (part 3 of 3)
Species: Homo sapiens
Database: Human Protein Atlas

Genes, continued:
- PTEN: (cell type enhanced, 162.6 nCPM)
- PTGES3L: (cell type enhanced, 3.0 nCPM)
- PTGR2 (prostaglandin reductase 2): (cell type enhanced, 12.1 nCPM)
- PTP4A3: (cell type enhanced, 14.8 nCPM)
- PTPN5: (group enriched, 64.6 nCPM)
- PTPRD: (cell type enhanced, 1914.2 nCPM)
- PTPRN (protein tyrosine phosphatase receptor type N): (cell type enhanced, 111.8 nCPM)
- PTPRN2: (cell type enhanced, 691.5 nCPM)
- PTPRR (protein tyrosine phosphatase receptor type R): (cell type enhanced, 154.8 nCPM)
- PURG: (cell type enhanced, 66.3 nCPM)
- PVALEF: (cell type enhanced, 5.5 nCPM)
- PYCR2: (cell type enhanced, 13.2 nCPM)
- PYCR3: (cell type enhanced, 4.9 nCPM)
- PYDC1: (cell type enhanced, 2.6 nCPM)
- QRFPR: (cell type enhanced, 42.2 nCPM)
- QRICH1: (cell type enhanced, 53.2 nCPM)
- RAB24: (cell type enhanced, 33.8 nCPM)
- RAB39B: (cell type enhanced, 10.7 nCPM)
- RAB3A: (cell type enhanced, 60.1 nCPM)
- RAB3B: (cell type enhanced, 71.1 nCPM)
- RAB3C: (cell type enhanced, 601.3 nCPM)
- RAB43: (cell type enhanced, 5.5 nCPM)
- RAB4B: (group enriched, 19.6 nCPM)
- RAB6B: (cell type enhanced, 73.8 nCPM)
- RABGEF1: (group enriched, 228.1 nCPM)
- RAD50: (group enriched, 79.7 nCPM)
- RADX: (cell type enhanced, 52.1 nCPM)
- RALYL: (cell type enhanced, 2386.8 nCPM)
- RAPGEF4: (cell type enhanced, 256.0 nCPM)
- RAPGEF6: (cell type enhanced, 215.3 nCPM)
- RASA3: (cell type enhanced, 32.0 nCPM)
- RASA4: (cell type enhanced, 4.0 nCPM)
- RASGEF1A: (cell type enhanced, 26.6 nCPM)
- RASGRF1: (cell type enhanced, 51.7 nCPM)
- RASSF7: (cell type enhanced, 13.3 nCPM)
- RBAK: (group enriched, 15.1 nCPM)
- RBFOX1 (RNA binding fox-1 homolog 1): (cell type enhanced, 2689.9 nCPM)
- RBFOX2: (cell type enhanced, 312.4 nCPM)
- RBM14: (group enriched, 27.6 nCPM)
- RBM34: (cell type enhanced, 18.5 nCPM)
- RBMS3: (cell type enhanced, 605.3 nCPM)
- RBSN: (cell type enhanced, 28.6 nCPM)
- RCAN1: (cell type enhanced, 49.6 nCPM)
- REDIC1: (cell type enhanced, 53.6 nCPM)
- REEP1: (cell type enhanced, 157.8 nCPM)
- REEP2: (cell type enhanced, 85.5 nCPM)
- RELL2: (cell type enhanced, 27.6 nCPM)
- RELN: (cell type enhanced, 108.1 nCPM)
- RFLNA: (cell type enhanced, 63.0 nCPM)
- RFLNB: (cell type enhanced, 3.7 nCPM)
- RFPL2: (cell type enhanced, 4.8 nCPM)
- RFX1: (cell type enhanced, 20.8 nCPM)
- RGPD5: (group enriched, 3.7 nCPM)
- RGS11 (regulator of G protein signaling 11): (cell type enhanced, 45.3 nCPM)
- RGS17: (cell type enhanced, 178.2 nCPM)
- RGS6: (cell type enhanced, 336.3 nCPM)
- RGS7: (cell type enhanced, 1071.8 nCPM)
- RGS7BP: (cell type enhanced, 78.8 nCPM)
- RHBDL1: (cell type enhanced, 47.0 nCPM)
- RHOA: (cell type enhanced, 52.2 nCPM)
- RIGI: (cell type enhanced, 34.3 nCPM)
- RILP: (cell type enhanced, 5.4 nCPM)
- RIMKLA: (cell type enhanced, 45.7 nCPM)
- RIMS1: (cell type enhanced, 665.5 nCPM)
- RIMS2: (cell type enhanced, 1241.4 nCPM)
- RIMS3: (cell type enhanced, 25.5 nCPM)
- RING1: (cell type enhanced, 33.1 nCPM)
- RIPPLY2: (cell type enhanced, 13.5 nCPM)
- RIT2: (group enriched, 191.4 nCPM)
- RNASEK: (cell type enhanced, 193.8 nCPM)
- RNF103: (cell type enhanced, 39.0 nCPM)
- RNF112: (cell type enhanced, 19.9 nCPM)
- RNF175: (cell type enhanced, 96.5 nCPM)
- RNF187: (cell type enhanced, 44.5 nCPM)
- RNF31 (ring finger protein 31): (group enriched, 10.9 nCPM)
- RNF5 (ring finger protein 5): (cell type enhanced, 4.9 nCPM)
- ROBO1: (cell type enhanced, 1644.2 nCPM)
- ROBO2: (cell type enhanced, 1567.7 nCPM)
- ROGDI: (cell type enhanced, 30.5 nCPM)
- RPH3A: (cell type enhanced, 220.1 nCPM)
- RPP21: (cell type enhanced, 24.2 nCPM)
- RSPO2: (cell type enhanced, 89.9 nCPM)
- RSPO4: (cell type enhanced, 21.7 nCPM)
- RTEL1: (cell type enhanced, 10.7 nCPM)
- RTL1: (cell type enhanced, 17.8 nCPM)
- RTN1: (cell type enhanced, 722.2 nCPM)
- RTP1: (cell type enhanced, 4.5 nCPM)
- RTP5: (group enriched, 19.2 nCPM)
- RUNDC3A: (cell type enhanced, 47.9 nCPM)
- RUNDC3B: (cell type enhanced, 188.1 nCPM)
- RWDD3: (cell type enhanced, 18.8 nCPM)
- RXFP2: (cell type enhanced, 2.7 nCPM)
- RXRB: (cell type enhanced, 16.1 nCPM)
- SAMD1: (cell type enhanced, 7.8 nCPM)
- SAMD3: (cell type enhanced, 106.8 nCPM)
- SANBR: (cell type enhanced, 113.1 nCPM)
- SAPCD1: (cell type enhanced, 1.1 nCPM)
- SATL1: (cell type enhanced, 12.9 nCPM)
- SCAMP3: (cell type enhanced, 17.2 nCPM)
- SCAND3: (cell type enhanced, 8.2 nCPM)
- SCG2: (cell type enhanced, 346.4 nCPM)
- SCG3: (cell type enhanced, 110.1 nCPM)
- SCG5 (secretogranin V): (cell type enhanced, 178.6 nCPM)
- SCGN: (group enriched, 49.5 nCPM)
- SCHIP1: (cell type enhanced, 38.8 nCPM)
- SCLY: (group enriched, 22.0 nCPM)
- SCN1A: (cell type enhanced, 230.2 nCPM)
- SCN2A: (cell type enhanced, 368.5 nCPM)
- SCN2B: (cell type enhanced, 28.0 nCPM)
- SCN3A: (cell type enhanced, 262.9 nCPM)
- SCN3B: (cell type enhanced, 96.6 nCPM)
- SCN8A: (cell type enhanced, 185.7 nCPM)
- SCN9A: (cell type enhanced, 285.9 nCPM)
- SCRT1: (group enriched, 15.3 nCPM)
- SDHA: (cell type enhanced, 36.1 nCPM)
- SEMA4F: (cell type enhanced, 22.9 nCPM)
- SEMA6D (semaphorin 6D): (cell type enhanced, 350.1 nCPM)
- SENP3: (group enriched, 10.8 nCPM)
- SEPTIN3: (cell type enhanced, 43.2 nCPM)
- SEPTIN5: (cell type enhanced, 25.6 nCPM)
- SERF1A: (cell type enhanced, 2.2 nCPM)
- SERPINI1: (cell type enhanced, 112.8 nCPM)
- SERTAD4 (SERTA domain containing 4): (cell type enhanced, 5.9 nCPM)
- SESN2: (cell type enhanced, 5.3 nCPM)
- SEZ6: (cell type enhanced, 33.8 nCPM)
- SEZ6L: (cell type enhanced, 238.2 nCPM)
- SEZ6L2: (cell type enhanced, 175.8 nCPM)
- SGCZ: (cell type enhanced, 1172.3 nCPM)
- SGIP1: (cell type enhanced, 395.7 nCPM)
- SGSM1 (small G protein signaling modulator 1): (cell type enhanced, 148.7 nCPM)
- SH2D5: (cell type enhanced, 6.3 nCPM)
- SH3BGR: (cell type enhanced, 9.0 nCPM)
- SHANK1: (cell type enhanced, 31.7 nCPM)
- SHANK3: (cell type enhanced, 21.1 nCPM)
- SHB: (cell type enhanced, 14.0 nCPM)
- SHISA7: (cell type enhanced, 20.6 nCPM)
- SHISA9: (cell type enhanced, 333.8 nCPM)
- SHISAL1: (cell type enhanced, 19.1 nCPM)
- SIAH3: (cell type enhanced, 31.6 nCPM)
- SKOR2: (cell type enhanced, 1.3 nCPM)
- SLC10A4: (cell type enhanced, 39.3 nCPM)
- SLC12A5: (cell type enhanced, 67.7 nCPM)
- SLC17A6: (group enriched, 30.6 nCPM)
- SLC17A8: (cell type enhanced, 18.2 nCPM)
- SLC18A2: (cell type enhanced, 67.3 nCPM)
- SLC1A6 (solute carrier family 1 member 6): (cell type enhanced, 18.9 nCPM)
- SLC22A17: (cell type enhanced, 279.8 nCPM)
- SLC25A26: (cell type enhanced, 56.1 nCPM)
- SLC25A32: (cell type enhanced, 30.5 nCPM)
- SLC25A51: (group enriched, 27.1 nCPM)
- SLC26A11 (solute carrier family 26 member 11): (cell type enhanced, 60.5 nCPM)
- SLC2A13: (cell type enhanced, 468.6 nCPM)
- SLC2A6: (cell type enhanced, 24.7 nCPM)
- SLC32A1: (group enriched, 28.2 nCPM)
- SLC33A1: (cell type enhanced, 28.2 nCPM)
- SLC35F3: (cell type enhanced, 345.3 nCPM)
- SLC35F4: (cell type enhanced, 123.5 nCPM)
- SLC35G2: (cell type enhanced, 75.0 nCPM)
- SLC37A4: (cell type enhanced, 4.3 nCPM)
- SLC44A5: (cell type enhanced, 367.5 nCPM)
- SLC45A2: (cell type enhanced, 7.9 nCPM)
- SLC4A10: (cell type enhanced, 361.4 nCPM)
- SLC52A2: (cell type enhanced, 14.6 nCPM)
- SLC5A4: (cell type enhanced, 4.1 nCPM)
- SLC5A7: (cell type enhanced, 125.1 nCPM)
- SLC5A8: (cell type enhanced, 11.2 nCPM)
- SLC6A15: (cell type enhanced, 84.5 nCPM)
- SLC6A17: (cell type enhanced, 39.1 nCPM)
- SLC6A3: (cell type enriched, 8.1 nCPM)
- SLC6A7: (cell type enhanced, 14.2 nCPM)
- SLC71A1: (cell type enhanced, 18.6 nCPM)
- SLC7A14: (cell type enhanced, 102.0 nCPM)
- SLC7A3 (solute carrier family 7 member 3): (cell type enhanced, 4.9 nCPM)
- SLC7A4: (cell type enhanced, 5.7 nCPM)
- SLC8A2: (cell type enhanced, 33.4 nCPM)
- SLC8A3: (cell type enhanced, 113.4 nCPM)
- SLIT1: (cell type enhanced, 66.5 nCPM)
- SLITRK1: (cell type enhanced, 17.3 nCPM)
- SLITRK3: (cell type enhanced, 15.0 nCPM)
- SLITRK4: (cell type enhanced, 31.3 nCPM)
- SLITRK5: (cell type enhanced, 51.9 nCPM)
- SLX1A: (cell type enhanced, 3.8 nCPM)
- SMCR8: (cell type enhanced, 5.7 nCPM)
- SMG8: (cell type enhanced, 6.9 nCPM)
- SMIM10L1 (small integral membrane protein 10 like 1): (cell type enhanced, 26.4 nCPM)
- SMIM10L2A: (cell type enhanced, 22.4 nCPM)
- SMIM10L2B: (cell type enhanced, 20.8 nCPM)
- SMIM17: (cell type enhanced, 1.0 nCPM)
- SMIM18: (cell type enhanced, 15.7 nCPM)
- SMIM45: (cell type enhanced, 10.4 nCPM)
- SMIM48: (cell type enhanced, 166.9 nCPM)
- SMN2: (cell type enhanced, 8.5 nCPM)
- SNAP25: (cell type enhanced, 419.7 nCPM)
- SNAP91: (cell type enhanced, 355.7 nCPM)
- SNCB: (group enriched, 40.8 nCPM)
- SNPH: (cell type enhanced, 19.7 nCPM)
- SNRPN: (cell type enhanced, 328.5 nCPM)
- SNTG1: (cell type enhanced, 1305.6 nCPM)
- SNTG2: (cell type enhanced, 180.0 nCPM)
- SNX14: (cell type enhanced, 150.8 nCPM)
- SNX15: (cell type enhanced, 11.0 nCPM)
- SORCS1: (cell type enhanced, 178.0 nCPM)
- SORCS3: (cell type enhanced, 180.0 nCPM)
- SOX11: (cell type enhanced, 18.5 nCPM)
- SOX7: (cell type enhanced, 2.3 nCPM)
- SP9: (cell type enhanced, 2.5 nCPM)
- SPATC1L: (cell type enhanced, 12.2 nCPM)
- SPECC1L: (group enriched, 112.3 nCPM)
- SPHKAP: (group enriched, 278.3 nCPM)
- SPNS1: (cell type enhanced, 11.8 nCPM)
- SPOCK2: (cell type enhanced, 106.4 nCPM)
- SPOCK3: (cell type enhanced, 447.1 nCPM)
- SPOUT1: (cell type enhanced, 8.4 nCPM)
- SPRED3: (cell type enhanced, 16.1 nCPM)
- SPRN: (cell type enhanced, 5.8 nCPM)
- SPTBN4: (cell type enhanced, 181.6 nCPM)
- SRCIN1: (cell type enhanced, 59.4 nCPM)
- SRD5A3: (cell type enhanced, 15.8 nCPM)
- SRRM3: (cell type enhanced, 158.4 nCPM)
- SRRM4: (cell type enhanced, 158.2 nCPM)
- SRSF6: (cell type enhanced, 51.0 nCPM)
- SRXN1 (sulfiredoxin 1): (cell type enhanced, 7.2 nCPM)
- SSTR1: (cell type enhanced, 10.9 nCPM)
- SSTR3: (cell type enhanced, 4.1 nCPM)
- ST3GAL3: (group enriched, 131.3 nCPM)
- ST6GAL2: (cell type enhanced, 72.1 nCPM)
- ST6GALNAC5: (cell type enhanced, 210.9 nCPM)
- ST6GALNAC6: (cell type enhanced, 11.3 nCPM)
- ST8SIA2: (cell type enhanced, 9.3 nCPM)
- ST8SIA3 (ST8 alpha-N-acetyl-neuraminide alpha-2,8-sialyltransferase 3): (cell type enhanced, 59.9 nCPM)
- ST8SIA5: (cell type enhanced, 29.7 nCPM)
- STAC: (cell type enhanced, 74.7 nCPM)
- STBD1: (cell type enhanced, 3.8 nCPM)
- STIMATE: (cell type enhanced, 20.6 nCPM)
- STMN2: (cell type enhanced, 559.9 nCPM)
- STMN3: (cell type enhanced, 120.0 nCPM)
- STMN4: (cell type enhanced, 41.9 nCPM)
- STN1: (cell type enhanced, 14.9 nCPM)
- STRADA: (cell type enhanced, 50.7 nCPM)
- STX16: (group enriched, 30.0 nCPM)
- STX1B: (cell type enhanced, 37.6 nCPM)
- STXBP5L (syntaxin binding protein 5L): (cell type enhanced, 463.1 nCPM)
- SULT1A1 (sulfotransferase family 1A member 1): (cell type enhanced, 50.0 nCPM)
- SULT1A3: (cell type enhanced, 2.3 nCPM)
- SULT4A1: (cell type enhanced, 65.1 nCPM)
- SURF4: (cell type enhanced, 28.5 nCPM)
- SURF6: (cell type enhanced, 12.7 nCPM)
- SV2A: (cell type enhanced, 92.5 nCPM)
- SV2B: (cell type enhanced, 101.8 nCPM)
- SV2C: (cell type enhanced, 338.3 nCPM)
- SVOP: (cell type enhanced, 70.5 nCPM)
- SYBU: (cell type enhanced, 229.7 nCPM)
- SYN1: (cell type enhanced, 51.6 nCPM)
- SYN2: (cell type enhanced, 253.7 nCPM)
- SYN3: (cell type enhanced, 365.5 nCPM)
- SYNCRIP: (cell type enhanced, 32.5 nCPM)
- SYNGAP1: (cell type enhanced, 32.2 nCPM)
- SYNGR3: (cell type enhanced, 63.9 nCPM)
- SYNJ2BP: (cell type enhanced, 1.5 nCPM)
- SYNPR: (cell type enhanced, 125.8 nCPM)
- SYP (synaptophysin): (cell type enhanced, 149.1 nCPM)
- SYS1: (cell type enhanced, 11.4 nCPM)
- SYT1: (cell type enhanced, 2628.5 nCPM)
- SYT10: (cell type enhanced, 53.8 nCPM)
- SYT11 (synaptotagmin 11): (cell type enhanced, 122.8 nCPM)
- SYT12: (cell type enhanced, 19.7 nCPM)
- SYT13: (cell type enhanced, 48.5 nCPM)
- SYT14: (cell type enhanced, 253.4 nCPM)
- SYT16: (cell type enhanced, 181.1 nCPM)
- SYT3: (cell type enhanced, 14.1 nCPM)
- SYT4: (cell type enhanced, 98.9 nCPM)
- SYT5: (cell type enhanced, 47.4 nCPM)
- SYT6: (cell type enhanced, 29.9 nCPM)
- SYTL5: (cell type enhanced, 42.8 nCPM)
- TAC3: (cell type enhanced, 16.6 nCPM)
- TACR1: (cell type enhanced, 176.7 nCPM)
- TACR3: (cell type enhanced, 26.0 nCPM)
- TAFA1: (cell type enhanced, 161.6 nCPM)
- TAFA5 (TAFA chemokine like family member 5): (cell type enhanced, 116.5 nCPM)
- TAGLN3: (cell type enhanced, 95.0 nCPM)
- TAL2: (cell type enhanced, 1.3 nCPM)
- TAP2: (cell type enhanced, 8.6 nCPM)
- TARBP1: (cell type enhanced, 205.0 nCPM)
- TBC1D24: (cell type enhanced, 34.3 nCPM)
- TBC1D26: (cell type enhanced, 1.1 nCPM)
- TBC1D30: (cell type enhanced, 35.4 nCPM)
- TBC1D9B: (cell type enhanced, 31.3 nCPM)
- TBCE: (cell type enhanced, 2.3 nCPM); (cell type enhanced, 23.3 nCPM)
- TBCEL: (cell type enhanced, 49.0 nCPM)
- TCAF1: (cell type enhanced, 59.5 nCPM)
- TCEAL2: (cell type enhanced, 74.3 nCPM)
- TCEAL5 (transcription elongation factor A like 5): (cell type enhanced, 16.5 nCPM)
- TCEAL6: (cell type enhanced, 36.9 nCPM)
- TCEAL7: (cell type enhanced, 71.6 nCPM)
- TCF20: (cell type enhanced, 149.1 nCPM)
- TCP10L: (cell type enhanced, 26.5 nCPM)
- TECTA: (cell type enhanced, 16.3 nCPM)
- TEN1: (cell type enhanced, 4.7 nCPM)
- TENM2 (teneurin transmembrane protein 2): (cell type enhanced, 1167.8 nCPM)
- THNSL1 (threonine synthase like 1): (cell type enhanced, 9.7 nCPM)
- THTPA: (cell type enhanced, 10.9 nCPM)
- THY1: (cell type enhanced, 167.9 nCPM)
- TICAM2: (cell type enhanced, 10.7 nCPM)
- TIGD5: (cell type enhanced, 4.0 nCPM)
- TIMM22: (cell type enhanced, 14.2 nCPM)
- TIMM23B: (cell type enhanced, 51.2 nCPM)
- TLCD4: (cell type enhanced, 19.5 nCPM)
- TM6SF2 (transmembrane 6 superfamily member 2): (cell type enhanced, 3.9 nCPM)
- TM9SF1: (group enriched, 10.3 nCPM)
- TMED7: (group enriched, 30.6 nCPM)
- TMEFF1: (cell type enhanced, 89.1 nCPM)
- TMEFF2: (cell type enhanced, 335.7 nCPM)
- TMEM114: (cell type enhanced, 4.6 nCPM)
- TMEM130: (cell type enhanced, 142.8 nCPM)
- TMEM132B: (cell type enhanced, 265.3 nCPM)
- TMEM132D: (cell type enhanced, 335.2 nCPM)
- TMEM132E: (cell type enhanced, 16.5 nCPM)
- TMEM145: (cell type enhanced, 25.1 nCPM)
- TMEM151A: (cell type enhanced, 23.1 nCPM)
- TMEM151B: (cell type enhanced, 1.1 nCPM)
- TMEM158: (cell type enhanced, 59.1 nCPM)
- TMEM169: (cell type enhanced, 17.2 nCPM)
- TMEM17: (cell type enhanced, 22.2 nCPM)
- TMEM178B: (cell type enhanced, 556.2 nCPM)
- TMEM179: (group enriched, 31.2 nCPM)
- TMEM196: (cell type enhanced, 114.3 nCPM)
- TMEM200C: (cell type enhanced, 7.7 nCPM)
- TMEM217: (cell type enhanced, 3.1 nCPM)
- TMEM229A: (cell type enhanced, 3.1 nCPM)
- TMEM240: (cell type enhanced, 22.1 nCPM)
- TMEM255A: (cell type enhanced, 37.2 nCPM)
- TMEM265: (group enriched, 5.6 nCPM)
- TMEM271: (cell type enhanced, 15.8 nCPM)
- TMEM35A (transmembrane protein 35A): (cell type enhanced, 63.3 nCPM)
- TMEM59L (transmembrane protein 59 like): (cell type enhanced, 246.9 nCPM)
- TMEM63C: (cell type enhanced, 23.8 nCPM)
- TMEM74B: (cell type enhanced, 18.1 nCPM)
- TMIE: (cell type enhanced, 6.7 nCPM)
- TMOD2: (cell type enhanced, 109.8 nCPM)
- TMX2 (thioredoxin related transmembrane protein 2): (group enriched, 42.3 nCPM)
- TNFRSF6B: (cell type enhanced, 7.9 nCPM)
- TNFSF12: (cell type enhanced, 10.3 nCPM)
- TNKS (tankyrase): (cell type enhanced, 297.9 nCPM)
- TNNI3K: (cell type enhanced, 29.6 nCPM)
- TNRC6A: (cell type enhanced, 892.0 nCPM)
- TOMM6: (group enriched, 35.6 nCPM)
- TOP3A: (cell type enhanced, 25.3 nCPM)
- TOPORS: (cell type enhanced, 23.4 nCPM)
- TPBG: (cell type enhanced, 13.0 nCPM)
- TPD52L2: (cell type enhanced, 34.5 nCPM)
- TPPP: (cell type enhanced, 41.9 nCPM)
- TRAM1L1: (cell type enhanced, 7.6 nCPM)
- TRAPPC5 (trafficking protein particle complex subunit 5): (cell type enhanced, 42.3 nCPM)
- TREX1: (cell type enhanced, 4.6 nCPM)
- TRIM2: (cell type enhanced, 295.8 nCPM)
- TRIM26: (cell type enhanced, 23.3 nCPM)
- TRIM27: (cell type enhanced, 30.1 nCPM)
- TRIM39: (group enriched, 5.6 nCPM)
- TRIM46: (cell type enhanced, 17.0 nCPM)
- TRIM67 (tripartite motif containing 67): (cell type enhanced, 11.7 nCPM)
- TRIM69: (cell type enhanced, 27.8 nCPM)
- TRIM9: (cell type enhanced, 187.9 nCPM)
- TRO: (cell type enhanced, 33.2 nCPM)
- TRPC1 (transient receptor potential cation channel subfamily C member 1): (cell type enhanced, 225.2 nCPM)
- TRPC3: (cell type enhanced, 224.0 nCPM)
- TRPC4: (cell type enhanced, 104.5 nCPM)
- TRPC5: (cell type enhanced, 107.8 nCPM)
- TRPC7: (cell type enhanced, 33.6 nCPM)
- TSBP1: (cell type enhanced, 19.5 nCPM)
- TSEN34: (cell type enhanced, 10.1 nCPM)
- TSNAX: (group enriched, 40.7 nCPM)
- TSPAN7: (cell type enhanced, 205.2 nCPM)
- TTBK1 (tau tubulin kinase 1): (cell type enhanced, 17.4 nCPM)
- TTC9B: (cell type enhanced, 49.8 nCPM)
- TTLL3: (cell type enhanced, 38.3 nCPM)
- TUBA8: (cell type enhanced, 11.8 nCPM)
- TUBB: (cell type enhanced, 170.6 nCPM)
- TUBB2A: (cell type enhanced, 381.2 nCPM)
- TUBB3: (group enriched, 290.9 nCPM)
- TUBB4A: (cell type enhanced, 45.3 nCPM)
- TUBGCP5: (cell type enhanced, 37.5 nCPM)
- TUNAR: (cell type enhanced, 13.2 nCPM)
- TUT1: (cell type enhanced, 4.0 nCPM)
- TVP23A: (cell type enhanced, 48.6 nCPM)
- TVP23C: (group enriched, 92.0 nCPM)
- UBE2F: (cell type enhanced, 36.5 nCPM)
- UBE2V1: (cell type enhanced, 64.4 nCPM)
- UBE2W: (cell type enhanced, 104.5 nCPM)
- UCN: (cell type enhanced, 5.9 nCPM)
- UNC119: (cell type enhanced, 17.1 nCPM)
- UNC13A: (cell type enhanced, 72.9 nCPM)
- UNC5A: (cell type enhanced, 21.5 nCPM)
- UNC5C (unc-5 netrin receptor C): (cell type enhanced, 696.0 nCPM)
- UNC5D: (cell type enhanced, 999.9 nCPM)
- UNC79: (cell type enhanced, 472.3 nCPM)
- UNC80 (unc-80 subunit of NALCN channel complex): (cell type enhanced, 345.9 nCPM)
- UNCX: (cell type enhanced, 3.5 nCPM)
- USP49: (cell type enhanced, 51.6 nCPM)
- VAMP2: (cell type enhanced, 333.1 nCPM)
- VARS2: (cell type enhanced, 9.8 nCPM)
- VAT1L (vesicle amine transport 1 like): (cell type enhanced, 207.8 nCPM)
- VAX1: (cell type enhanced, 5.7 nCPM)
- VEGFD: (cell type enhanced, 21.8 nCPM)
- VIP: (cell type enhanced, 12.6 nCPM)
- VMA12 (vacuolar ATPase assembly factor VMA12): (cell type enhanced, 13.7 nCPM)
- VPS11: (cell type enhanced, 13.2 nCPM)
- VPS33A: (group enriched, 20.3 nCPM)
- VPS53: (cell type enhanced, 138.6 nCPM)
- VSNL1: (cell type enhanced, 151.0 nCPM)
- VSTM2A: (cell type enhanced, 18.1 nCPM)
- VSTM2B: (cell type enhanced, 20.0 nCPM)
- VSTM2L: (cell type enhanced, 78.5 nCPM)
- VSTM5: (cell type enhanced, 23.4 nCPM)
- VWA5B2: (cell type enhanced, 21.9 nCPM)
- VWA7: (cell type enhanced, 1.4 nCPM)
- VWC2: (cell type enhanced, 90.8 nCPM)
- VWC2L: (cell type enhanced, 68.4 nCPM)
- WBP1 (WW domain binding protein 1): (cell type enhanced, 15.7 nCPM)
- WDFY1: (cell type enhanced, 34.7 nCPM)
- WDR17 (WD repeat domain 17): (cell type enhanced, 183.7 nCPM)
- WDR83OS: (cell type enhanced, 9.0 nCPM)
- WNT10B: (cell type enhanced, 5.0 nCPM)
- WNT3: (cell type enhanced, 9.9 nCPM)
- WNT8A: (cell type enhanced, 1.3 nCPM)
- WSCD2: (cell type enhanced, 29.2 nCPM)
- XKR4: (cell type enhanced, 587.0 nCPM)
- XKR6: (cell type enhanced, 481.8 nCPM)
- XKR7: (cell type enhanced, 7.8 nCPM)
- YPEL4: (cell type enhanced, 13.4 nCPM)
- ZBED11: (cell type enhanced, 39.1 nCPM)
- ZBTB22: (cell type enhanced, 3.8 nCPM)
- ZBTB4: (cell type enhanced, 49.2 nCPM)
- ZBTB9: (cell type enhanced, 1.9 nCPM)
- ZC2HC1B: (cell type enhanced, 5.4 nCPM)
- ZC3H11A: (group enriched, 79.5 nCPM)
- ZCCHC18: (cell type enhanced, 6.9 nCPM)
- ZCWPW2: (cell type enhanced, 40.0 nCPM)
- ZDBF2: (cell type enhanced, 91.5 nCPM)
- ZDHHC22: (cell type enhanced, 18.1 nCPM)
- ZFP41: (cell type enhanced, 5.7 nCPM)
- ZFP69B (ZFP69 zinc finger protein B): (cell type enhanced, 6.9 nCPM)
- ZFR2: (cell type enhanced, 74.1 nCPM)
- ZFTRAF1: (cell type enhanced, 62.5 nCPM)
- ZGPAT: (cell type enhanced, 8.1 nCPM)
- ZIC2: (cell type enhanced, 11.4 nCPM)
- ZIC3: (cell type enhanced, 6.6 nCPM)
- ZIC4: (cell type enhanced, 13.5 nCPM)
- ZKSCAN7: (cell type enhanced, 6.6 nCPM)
- ZMAT4: (cell type enhanced, 221.7 nCPM)
- ZMYM6: (cell type enhanced, 38.2 nCPM)
- ZNF10 (zinc finger protein 10): (cell type enhanced, 106.7 nCPM)
- ZNF112: (cell type enhanced, 14.5 nCPM)
- ZNF177: (cell type enhanced, 13.9 nCPM)
- ZNF197: (cell type enhanced, 42.3 nCPM)
- ZNF222: (cell type enhanced, 6.0 nCPM)
- ZNF223: (group enriched, 11.3 nCPM)
- ZNF229: (cell type enhanced, 12.2 nCPM)
- ZNF23: (group enriched, 14.4 nCPM)
- ZNF251: (cell type enhanced, 56.4 nCPM)
- ZNF280B: (cell type enhanced, 25.2 nCPM)
- ZNF285: (group enriched, 12.5 nCPM)
- ZNF343: (cell type enhanced, 15.4 nCPM)
- ZNF345 (zinc finger protein 345): (cell type enhanced, 35.2 nCPM)
- ZNF35: (cell type enhanced, 12.9 nCPM)
- ZNF382: (cell type enhanced, 37.3 nCPM)
- ZNF410: (cell type enhanced, 24.4 nCPM)
- ZNF436: (cell type enhanced, 4.4 nCPM)
- ZNF443 (zinc finger protein 443): (cell type enhanced, 2.0 nCPM)
- ZNF483: (cell type enhanced, 227.3 nCPM)
- ZNF497: (cell type enhanced, 3.3 nCPM)
- ZNF502: (cell type enhanced, 6.2 nCPM)
- ZNF511-PRAP1: (cell type enhanced, 21.1 nCPM)
- ZNF514: (cell type enhanced, 10.4 nCPM)
- ZNF546: (cell type enhanced, 13.6 nCPM)
- ZNF559: (group enriched, 45.8 nCPM)
- ZNF568: (cell type enhanced, 44.5 nCPM)
- ZNF623: (cell type enhanced, 15.1 nCPM)
- ZNF625: (group enriched, 14.2 nCPM)
- ZNF667: (cell type enhanced, 48.2 nCPM)
- ZNF676: (cell type enhanced, 22.6 nCPM)
- ZNF707: (cell type enhanced, 3.8 nCPM)
- ZNF713: (cell type enhanced, 21.3 nCPM)
- ZNF773: (cell type enhanced, 6.5 nCPM)
- ZNF780B: (cell type enhanced, 61.5 nCPM)
- ZNF8: (group enriched, 7.5 nCPM)
- ZNF804A: (cell type enhanced, 466.3 nCPM)
- ZNF804B: (cell type enhanced, 250.7 nCPM)
- ZNF831: (cell type enhanced, 33.6 nCPM)
- ZNF852: (cell type enhanced, 11.4 nCPM)
- ZNF883: (cell type enhanced, 17.6 nCPM)
- ZNHIT3: (cell type enhanced, 21.8 nCPM)
- ZYX (zyxin): (cell type enhanced, 12.8 nCPM)
